Organism: Rattus norvegicus
Source: miEAA, GO Annotations indirect mature

microRNAs (8):
rno-miR-375-3p, rno-miR-338-3p, rno-miR-383-5p, rno-miR-124-3p, rno-miR-190a-5p, rno-miR-9a-5p, rno-miR-30a-5p, rno-miR-30c-5p

microRNA set: nitric oxide mediated signal transduction (GO:0007263)
